Relations of Saccharomyces cerevisiae GDI1 in curated interaction databases, through Pathway Commons

GDI1 interacts with FPR1 (IntAct/BioGRID) [PMID 11805837]; NAB2 (BioGRID) [PMID 19840948]; SKP1 (IntAct) [PMID 16429126].